Organism: Danio rerio
Source: Gene Ontology annotations
Aspect: biological process
Evidence codes: ISS sequence or structural similarity

Genes annotated directly (1):
- rgn (regucalcin): involved in, ISS

GO term: positive regulation of ATP-dependent activity
Any process that activates or increases the rate of an ATP-dependent activity.
Identifier: GO:0032781
Synonyms: positive regulation of adenosinetriphosphatase activity; positive regulation of ATPase activity; up regulation of ATPase activity; up-regulation of ATPase activity; upregulation of ATPase activity
Parent terms: is a regulation of ATP-dependent activity; is a positive regulation of molecular function
